microRNA set: CPNE2
Species: Homo sapiens
Database: miEAA, miRTarBase mature

microRNAs (18):
- hsa-miR-1343-5p
- hsa-miR-3125
- hsa-miR-3150a-3p
- hsa-miR-3150b-3p
- hsa-miR-3175
- hsa-miR-3916
- hsa-miR-4784
- hsa-miR-491-5p
- hsa-miR-671-5p
- hsa-miR-6731-5p
- hsa-miR-6763-5p
- hsa-miR-6825-5p
- hsa-miR-6859-5p
- hsa-miR-7-5p
- hsa-miR-765
- hsa-miR-8085
- hsa-miR-92a-2-5p
- hsa-miR-939-5p
